Organism: Caenorhabditis elegans
Source: WormEnrichr library GO Molecular Function AutoRIF Predicted zscore
Set type: genes predicted for the term from their co-expression with genes already linked to it

Genes (200):
abts-3, acy-1, aex-3, alg-1, apl-1, asd-2, atgp-1, attf-4, B0198.3, bam-2, bug-1, C02B10.3, C11E4.6, C17H11.6, C29H12.6, C34F6.10, C35E7.4, camt-1, ccb-1, cfi-1, che-12, che-3, ckk-1, ckr-2, cla-1,
clip-1, cpna-5, ctbp-1, daf-19, daf-5, ddr-2, dep-1, dgk-1, DH11.5, din-1, dip-2, dlk-1, dmd-6, dpy-21, dsh-1, dyc-1, dyn-1, dys-1, egl-10, egl-19, egl-2, egl-30, egl-44, egl-8, exc-5,
exc-7, F10E7.9, F11D5.1, F26F12.3, F28C1.3, F28E10.1, F32B5.7, F33G12.6, F43B10.1, F54E4.3, F57A8.1, fln-2, fmil-1, frm-3, frm-7, gbb-1, gfrl-1, gid-2, gpcp-1, grk-1, H10E21.5, hda-4, hif-1, hlb-1, hlh-30,
inx-1, jac-1, jip-1, jmjd-3.1, jnk-1, jph-1, K02A6.3, K05F1.6, K09F5.6, kin-2, kin-20, kin-29, klc-2, kpc-1, ldb-1, let-526, lgc-39, lin-14, lin-17, lin-59, M02E1.1, madd-2, magu-2, max-1, mef-2,
mig-10, mig-38, mig-39, miz-1, mpz-1, nep-21, nep-26, nhr-1, nhr-19, nhr-3, nhr-4, nhr-40, nhr-88, nlg-1, nlr-1, nrx-1, nsy-1, olrn-1, pac-1, pde-4, pef-1, pes-4, pitp-1, plc-1, plx-2,
ptl-1, ptp-1, ptp-3, qui-1, R04E5.8, rbf-1, rgs-6, rig-1, rig-3, rpm-1, sad-1, scd-1, sek-1, sem-4, shn-1, sipa-1, slo-1, sma-9, spc-1, spv-1, sup-12, sup-37, syd-1, syd-2, T13H5.1,
T23F2.2, T28D6.4, tag-278, tax-6, toca-1, toe-4, tom-1, tpa-1, twk-2, uig-1, unc-1, unc-10, unc-103, unc-13, unc-14, unc-16, unc-18, unc-2, unc-36, unc-41, unc-43, unc-44, unc-49, unc-53, unc-64,
unc-68, unc-70, unc-73, unc-79, unc-80, unc-82, unc-83, unc-9, vab-3, vhp-1, W03G11.4, W06H8.6, wdfy-3, Y39G10AR.11, Y43F8C.3, Y54G2A.26, Y64G10A.7, Y97E10AR.1, zag-1, ZC190.4, ZC443.3, zfh-2, zfp-1, ZK287.1, zoo-1

Gene set: MAP kinase activity (GO:0004707)
